# ZNF391 (zinc finger protein 391)

Organism: Homo sapiens
Source: TFLink, small- and large-scale evidence

Targets (827):
ABCA3, ADAM15, ADAT2, ADAT3, ADD1, ADD3, ADGRE5, AFMID, AGO3, AJUBA, ALDH1A2, ALDH6A1, ALG1, ALG10B, ALG3, ALKBH3, ANAPC16, ANKRD18B, ANKRD24, ANO6, AP1G1, AP2S1, AP3S2, AP4M1, APOM,
APTX, ARB2A, ARF6, ARFGEF2, ARHGAP28, ARHGEF12, ARID1A, ARID1B, ARID5B, ARMH3, ASCC1, ASPHD1, ATAD2, ATAD2B, ATP2B1, ATPSCKMT, AURKAIP1, AURKB, B4GALT7, B4GAT1, BABAM2, BACH1, BAG6, BANF1, BBS1,
BBS7, BBX, BCAR3, BCL7A, BLMH, BLOC1S1, BLOC1S6, BMS1, BRD2, BRPF1, BRPF3, BRWD3, BSDC1, BUB1B, C11orf68, C11orf96, C17orf58, C19orf53, C5orf15, CAB39L, CABIN1, CACYBP, CADM4, CALM1, CALM2,
CALM3, CALR, CAMK2N2, CAPN7, CASP2, CAST, CBX4, CCBE1, CCDC106, CCDC107, CCDC136, CCDC159, CCDC171, CCDC174, CCDC192, CCDC33, CCDC77, CCDC97, CCN1, CCNE2, CCNL1, CCT5, CCT6B, CD2AP, CDC25C,
CDC37, CDC42EP4, CDC42SE1, CDC73, CDCA7, CDK1, CDK11A, CDK19, CDK5RAP1, CDK6, CDKAL1, CDKN3, CDNF, CEBPG, CELSR3, CENPP, CENPU, CEP250, CFAP410, CFAP418, CHD1L, CHEK1, CHIT1, CHST15, CITED2,
CLDN6, CNIH3, CNN3, CNOT6, COL1A1, COMMD5, COPS7B, COQ3, COQ4, COX16, CPEB4, CPVL, CRCP, CRK, CRLS1, CSNK1D, CSTF2T, CTNNB1, CTSA, CUL2, CWC27, CYP51A1, CYTH2, CZIB, DBNL,
DBR1, DCAF1, DCLK1, DCP1A, DCP2, DDN, DDX39B, DDX51, DDX55, DERL2, DHX33, DICER1, DISC1, DISP3, DLK2, DLL4, DMAP1, DNAAF3, DNAI4, DNAJA1, DNAJB12, DNAJC6, DNPH1, DOC2A, DOK4,
DPH7, DPP8, DPP9, DRAP1, DRG2, DUS1L, DVL2, DYNC2I2, E2F2, ECE2, EDC4, EEF1AKMT4, EEF1AKMT4-ECE2, EEF2, EFCAB7, EFHC1, EFNA3, EFNB2, EGR2, EIF1AD, EIF2B3, EIF2D, EIF3F, EIF3G, EIF4A2,
EIF4G2, ELK4, ELP2, ELP3, EMC1, EMC3, ENPP3, EP300, EPHB1, EPOR, EPS8L1, ERAP1, ERCC6L2, ETS2, ETV2, EXD2, EXOC3, EXOSC3, EXTL3, FAM131B, FAM133B, FAM13B, FAM234A, FAM24B, FAM43A,
FAM53C, FAM76A, FANCD2, FASN, FBXL16, FBXO27, FBXW11, FBXW8, FCHSD2, FGFR1OP2, FLNA, FLT3LG, FOSL2, FOXRED1, FRMD4B, FRMD5, FRS3, FSCN1, FTCD, FZD1, FZD2, GABARAP, GABPB2, GAMT, GATA6,
GBA1, GCAT, GDF5, GEMIN6, GEMIN8, GFI1B, GFM1, GFM2, GGA1, GGN, GIN1, GINS3, GIPC1, GIT1, GLI3, GLUD1, GMNN, GNAI2, GNAL, GNAQ, GNB2, GNL1, GNL3, GOLGA3, GPHRA,
GPS2, GRK6, GRPEL2, GSTCD, GTF2A1, GTF2B, GTF3C5, GUCD1, H1-10, H2AC12, H2AX, H2BC12, H2BC18, H2BC26, H3C1, H4C1, HAP1, HAUS8, HDAC1, HELLS, HEMK1, HES4, HEXA, HEXIM1, HIF1AN,
HIVEP3, HMG20A, HNRNPUL1, HOOK2, HOXB3, HOXC5, HOXC9, HOXD3, HSP90AB1, HSPA14, HTR3A, HTR5A, HUS1, HYCC1, ICA1L, IDI1, IFT56, IGF1R, IGF2BP3, ING1, INHA, INTS12, INTS13, INTS14, IRF1,
IRF5, IRF9, IRS4, ISG15, ISG20L2, ISLR2, ISOC1, ITGA7, ITGB3BP, JAK2, JMJD4, JOSD1, KANSL1, KAT6A, KAT6B, KATNAL1, KBTBD4, KCNB1, KCNK1, KCNK5, KCNQ4, KCTD10, KCTD21, KDM1A, KDM5A,
KDSR, KIAA0319L, KIAA1586, KIAA1958, KIF20B, KIF9, KLC1, KLHDC9, KLHL18, KLHL22, KLHL32, KPNA1, KPNB1, KRT19, LAMP1, LAMTOR5, LGI4, LIN52, LMF1, LRCH3, LRP6, LRRC49, MACO1, MAML3, MAP3K13,
MAP3K5, MAP3K7, MAP3K8, MARCHF4, MAX, MAZ, MCM7, MCOLN1, MCOLN3, MDM2, MED23, MEPCE, METTL15, METTL9, MFN2, MGAT4B, MIB2, MICB, MIDN, MIER1, MIIP, MIS12, MKRN2, MLEC, MLLT10,
MNAT1, MND1, MPHOSPH9, MPI, MPLKIP, MROH8, MRPL1, MRPL13, MRPL38, MRPL39, MRPL44, MRPS31, MTBP, MTERF4, MTF2, MTG1, MTHFD1L, MTMR9, MTRFR, MVK, MXI1, MYG1, MYL6, MYO3A, MYO9B,
NAF1, NAGK, NAGPA, NAV2, NBN, NBPF19, NCAM1, NCDN, NCOR2, NDUFA10, NDUFAF1, NDUFAF6, NDUFC1, NDUFS3, NECTIN1, NEIL1, NELFA, NELFE, NEURL2, NFE2L1, NFE2L2, NFIA, NFKB1, NICN1, NICOL1,
NID2, NKAPD1, NKIRAS1, NLRX1, NME1, NME2, NOC4L, NOL12, NOL8, NOP16, NOP56, NOSIP, NOTCH1, NOTCH2NLA, NPC1, NR2C2, NR2F6, NR3C2, NR4A3, NRF1, NSA2, NSFL1C, NUCLEOLIN, NUDT18, NUF2,
NUFIP2, NUS1, OAZ1, OBSL1, OCEL1, OGDH, OGFRL1, OGT, OLFM1, OPTN, OSBPL1A, OSR2, OTOP2, PAFAH2, PAK1, PANK1, PARL, PAWR, PBRM1, PCCA, PCLAF, PDE6D, PDIK1L, PDS5A, PDXK,
PEAK1, PEX3, PFKFB4, PGBD2, PGM2L1, PHF13, PHF20, PHIP, PHKA2, PIH1D2, PIP5KL1, PLBD2, PLCD3, PLCXD1, PLXDC1, PMEPA1, PNP, PNPLA3, POLE2, POLE4, POLR2A, POLR2B, PPIP5K2, PPM1H, PPP1R2,
PPP1R3B, PPP2R3A, PPP2R5C, PPP6R1, PRDM6, PREP, PREX2, PRICKLE4, PRIM1, PRKAA1, PRKCI, PRKG1, PROX1, PRR3, PRRC2A, PRRG2, PSIP1, PSMD11, PSMD4, PSMG3, PSTK, PTCH1, PTK7, PTOV1, PTP4A2,
PTPN12, PYGB, PYM1, QRSL1, R3HCC1, RAB11FIP5, RAB2B, RAC1, RAD51, RAPGEF6, RBBP5, RBFOX2, RBKS, RBM28, RBM42, RBPMS, RCOR1, RCOR3, RELL1, REV3L, REXO4, RFC4, RFX1, RGS5, RGS9,
RHCE, RHOT1, RIMKLB, RIN3, RNF150, RNF24, RNF43, RNH1, RNPS1, RPL11, RPL15, RPL18, RPLP1, RPN2, RPS15, RPS29, RPS4X, RPS8, RRM1, RRM2, RTEL1, RTEL1-TNFRSF6B, RTN4IP1, RTTN, S100A2,
S100PBP, SACK1G, SAMTOR, SAR1A, SAR1B, SARAF, SBDS, SCAMP4, SCAND3, SDC4, SEC14L1, SEC22B, SEC22C, SEMA6A, SEMA6D, SEMA7A, SEPTIN6, SETD1A, SETD5, SETDB2, SF3A3, SFSWAP, SGSM1, SH3PXD2B, SHTN1,
SIGIRR, SIK2, SIK3, SIX5, SLBP, SLC1A5, SLC24A1, SLC25A23, SLC25A37, SLC25A53, SLC2A4RG, SLC35E2A, SLC35E2B, SLC39A11, SLC39A13, SLC39A3, SLC39A6, SLC39A8, SLC44A1, SLC4A1AP, SLCO5A1, SLFN12, SMAD6, SMAP2, SMARCC2,
SMARCD2, SMARCE1, SMG7, SNAP47, SNRPD3, SOX8, SPAG4, SPAG5, SPAG9, SPHK2, SPRED3, SQSTM1, SRCAP, SREK1IP1, SRFBP1, SRGAP3, SRM, SRPRA, SRSF6, SRSF7, SSBP1, SSBP2, ST13, ST3GAL3, ST6GALNAC6,
ST8SIA1, STARD13, STAT3, STAT6, STC2, STMN3, STT3B, STX16, STX16-NPEPL1, STX18, SUDS3, SUGCT, SUMF1, SUPT7L, SUPV3L1, SYNCRIP, TAB2, TACO1, TAGLN2, TARBP2, TARS2, TASOR, TBC1D19, TBPL1, TBX20,
TCF3, TCF4, TENM3, TENT5B, TFRC, TGFBR3, TGS1, THAP7, TIAM1, TIMM44, TJP3, TK1, TLE2, TLE3, TM7SF3, TMCC2, TMEM101, TMEM121B, TMEM14B, TMEM167B, TMEM242, TMEM255A, TMEM68, TMEM74B, TNNT1,
TNNT2, TNPO2, TNRC6C, TNS1, TOMM22, TOP3B, TOP6BL, TOX4, TPI1, TRAF2, TRDMT1, TRIM33, TRIM45, TRIP4, TRIP6, TRMT1, TRUB2, TSC1, TSC22D4, TSFM, TSHZ2, TSKU, TSLIG3C, TTLL7, TUFT1,
UBB, UBC, UBE2E1, UBE2H, UBE2Q1, UBE3B, UBE3C, UBTF, UBXN2A, UGGT2, UNKL, UQCC6, USH1G, USP21, USP22, USP3, USP30, USP35, USP54, UTS2B, UXT, VAMP1, VCL, VDAC1, VDAC2,
VEGFA, VPS25, VPS33A, VPS51, VPS9D1, VWA5B2, WDR11, WDR26, WDR37, WDR47, WDR83, WDR83OS, WLS, WWTR1, XKR6, YAP1, YARS1, YJU2, YTHDC1, YWHAZ, ZBED8L, ZBTB1, ZBTB25, ZBTB4, ZCCHC2,
ZCCHC24, ZCCHC4, ZCCHC9, ZCWPW1, ZFP30, ZFP36, ZFP64, ZIC2, ZKSCAN3, ZNF181, ZNF205, ZNF260, ZNF276, ZNF3, ZNF335, ZNF345, ZNF382, ZNF383, ZNF569, ZNF570, ZNF581, ZNF585B, ZNF609, ZNF629, ZNF771,
ZNF790, ZNF827
